Interleukin-4 and Interleukin-13 signaling
Homo sapiens, miEAA, miRPathDB Reactome mature

microRNAs (112):
hsa-let-7c-5p, hsa-let-7g-5p, hsa-miR-101-3p, hsa-miR-106a-5p, hsa-miR-107, hsa-miR-1181, hsa-miR-125a-5p, hsa-miR-125b-1-3p, hsa-miR-125b-5p, hsa-miR-126-3p, hsa-miR-126-5p, hsa-miR-1277-3p, hsa-miR-1293, hsa-miR-133a-3p, hsa-miR-133b, hsa-miR-134-5p, hsa-miR-135a-5p, hsa-miR-135b-5p, hsa-miR-138-5p, hsa-miR-139-5p, hsa-miR-140-5p, hsa-miR-143-3p, hsa-miR-145-5p, hsa-miR-146a-5p, hsa-miR-148a-3p,
hsa-miR-152-3p, hsa-miR-155-5p, hsa-miR-15a-5p, hsa-miR-15b-5p, hsa-miR-16-1-3p, hsa-miR-16-5p, hsa-miR-17-5p, hsa-miR-181a-5p, hsa-miR-184, hsa-miR-186-5p, hsa-miR-1909-3p, hsa-miR-1915-5p, hsa-miR-195-5p, hsa-miR-199a-3p, hsa-miR-199a-5p, hsa-miR-19a-3p, hsa-miR-200a-3p, hsa-miR-200b-3p, hsa-miR-200c-3p, hsa-miR-203a-3p, hsa-miR-203a-5p, hsa-miR-205-5p, hsa-miR-206, hsa-miR-21-5p, hsa-miR-214-3p,
hsa-miR-22-3p, hsa-miR-221-3p, hsa-miR-222-3p, hsa-miR-223-3p, hsa-miR-23a-3p, hsa-miR-26a-5p, hsa-miR-29a-3p, hsa-miR-29b-1-5p, hsa-miR-29b-3p, hsa-miR-29c-3p, hsa-miR-302a-5p, hsa-miR-30c-5p, hsa-miR-323a-3p, hsa-miR-335-5p, hsa-miR-339-3p, hsa-miR-33a-5p, hsa-miR-33b-5p, hsa-miR-34a-3p, hsa-miR-34a-5p, hsa-miR-34b-3p, hsa-miR-34c-5p, hsa-miR-3619-3p, hsa-miR-365a-3p, hsa-miR-378a-3p, hsa-miR-3919,
hsa-miR-3927-5p, hsa-miR-429, hsa-miR-448, hsa-miR-4483, hsa-miR-449a, hsa-miR-451a, hsa-miR-4524a-5p, hsa-miR-4524b-5p, hsa-miR-4643, hsa-miR-466, hsa-miR-4677-3p, hsa-miR-4724-5p, hsa-miR-4804-5p, hsa-miR-494-3p, hsa-miR-495-3p, hsa-miR-497-5p, hsa-miR-503-3p, hsa-miR-503-5p, hsa-miR-5089-3p, hsa-miR-515-3p, hsa-miR-519e-3p, hsa-miR-574-3p, hsa-miR-582-5p, hsa-miR-6074, hsa-miR-625-3p,
hsa-miR-646, hsa-miR-654-3p, hsa-miR-663a, hsa-miR-6722-3p, hsa-miR-708-5p, hsa-miR-8080, hsa-miR-892b, hsa-miR-9-5p, hsa-miR-93-5p, hsa-miR-95-3p, hsa-miR-96-5p, hsa-miR-98-5p
